Golgi-associated vesicle membrane
Bos taurus, Gene Ontology annotations

The lipid bilayer surrounding a vesicle associated with the Golgi apparatus.

Identifier: GO:0030660
Parent terms: is a cytoplasmic vesicle membrane; is a bounding membrane of organelle; part of Golgi-associated vesicle
Child terms with annotated genes: trans-Golgi network transport vesicle membrane (16); COPI-coated vesicle membrane (15)
Aspect: cellular component
Evidence codes: IBA biological aspect of ancestor; IEA electronic annotation; ISS sequence or structural similarity

Genes annotated directly (7):
- PI4KA (phosphatidylinositol 4-kinase alpha): located in, ISS
- SPPL2B (signal peptide peptidase like 2B): located in, IEA
- ZDHHC13 (zinc finger DHHC-type palmitoyltransferase 13): located in, IEA
- ZDHHC17 (zinc finger DHHC-type palmitoyltransferase 17): located in, IEA
- ITM2B (integral membrane protein 2B): located in, IEA; ISS
- SPPL3 (signal peptide peptidase like 3): is active in, IBA
- GPHR (G protein-coupled receptor 89A): located in, ISS

Further genes annotated to more specific terms (31):
SLC18A3, AP2B1, AP1S3, CLBA1, AP1S2, CLTC, DIPK2A, AP1M2, KDELR3, CLTB, AP4B1, AP1M1, ARCN1, KDELR2, CLTA, COPG1, AP1G1, COPG2, TMED3, COPB2, AP1G2, COPE, COPZ2, COPB1, COPZ1,
COPA, AP1S1, E1B705, KDELR1, SYNRG, SCYL1
